Organism: Homo sapiens
Source: MSigDB 2026.2.Hs, GO biological process

Members (5):
PINK1, CNGA2, PRKN, TNF, KDR

Set: GOBP_RESPONSE_TO_HYDROGEN_SULFIDE
response to hydrogen sulfide
Exact source: GO:1904880
